Set: Abnormal Lymphatic Vessel Morphology MP:0001879
Species: Mus musculus
Database: Enrichr library MGI Mammalian Phenotype Level 4 2024
Set type: genes associated with a phenotype
Resource: http://www.informatics.jax.org/

Genes (36):
- Angpt2 (angiopoietin 2)
- Angptl4 (angiopoietin-like 4)
- Casz1 (castor zinc finger 1)
- Cdh5 (cadherin 5)
- Clec1b (C-type lectin domain family 1, member b)
- Cmip (c-Maf inducing protein)
- Cyp51 (cytochrome P450, family 51)
- Efnb2 (ephrin B2)
- Flt4 (FMS-like tyrosine kinase 4)
- Gdf2 (growth differentiation factor 2)
- Gjb2 (gap junction protein, beta 2)
- Ighm (immunoglobulin heavy constant mu)
- Tbx1 (T-box 1)
- Mdfic (MyoD family inhibitor domain containing)
- Nf1 (neurofibromin 1)
- Nrp2 (neuropilin 2)
- Pdpn (podoplanin)
- Pdzk1 (PDZ domain containing 1)
- Pik3ca (phosphatidylinositol-4,5-bisphosphate 3-kinase catalytic subunit alpha)
- Plcg2 (phospholipase C, gamma 2)
- Plxna1 (plexin A1)
- Plxna2 (plexin A2)
- Ppp1r13b (protein phosphatase 1, regulatory subunit 13B)
- Prox1 (prospero homeobox 1)
- Rag1 (recombination activating 1)
- Ramp2 (receptor (calcitonin) activity modifying protein 2)
- Sema3f (sema domain, immunoglobulin domain (Ig), short basic domain, secreted, (semaphorin) 3F)
- Sema3g (sema domain, immunoglobulin domain (Ig), short basic domain, secreted, (semaphorin) 3G)
- Sh3pxd2a (SH3 and PX domains 2A)
- Sox18 (SRY (sex determining region Y)-box 18)
- Svep1 (sushi, von Willebrand factor type A, EGF and pentraxin domain containing 1)
- Syk (spleen tyrosine kinase)
- Tie1 (tyrosine kinase with immunoglobulin-like and EGF-like domains 1)
- Vegfa (vascular endothelial growth factor A)
- Vegfc (vascular endothelial growth factor C)
- Vezf1 (vascular endothelial zinc finger 1)
